Organism: Homo sapiens
Source: Human Phenotype Ontology gene annotations

Genes with this phenotype in their diseases (1):
- ATP6AP2 (ATPase H+ transporting accessory protein 2): intellectual developmental disorder, X-linked, syndromic, Hedera type (OMIM:300423, 2/2); X-linked intellectual disability, Hedera type (ORPHA:93952, occasional)

Phenotype: Agraphesthesia
Impaired ability to recognize letters or numbers drawn by an examiner's fingertip on the patient's skin (the patients eyes are closed or covered throughout this examination).
Identifier: HP:0011812
Parent terms: is a Abnormal central sensory function
